# vacuolar transport

Organism: Bos taurus
Source: Gene Ontology annotations
Aspect: biological process
Evidence codes: IBA biological aspect of ancestor; IEA electronic annotation

The directed movement of substances into, out of or within a vacuole.

Genes annotated directly: involved in, IEA (13):
CHMP1A, CHMP1B, CHMP2A, CHMP2B, CHMP3, CHMP4A, CHMP4B, CHMP4C, CHMP5, CHMP6, CHMP7, NDFIP1, NDFIP2

Genes annotated directly: involved in, IBA (5):
ATP6V0D1 ATP6V0D2 CCZ1 VIPAS39 VPS51

Further genes annotated to more specific terms (91):
VPS28, AP1G1, SLC17A9, TMEM106B, LYST, SCARB2, LAMP1, AP3D1, LYSET, GAK, TPCN2, HOOK1, GGA3, PSAP, AP2M1, VTI1B, SLC30A3, HSPA8, IGF2R, EPG5, SLC30A4, LAMP2, MTM1, M6PR, VPS53,
RILP, ARL8B, MGRN1, UBXN6, VPS37D, AKTIP, BECN1, VPS41, STBD1, VPS36, VPS4A, VPS25, VPS37C, AP1M1, BECN2, F1N380, VPS8, FHIP1B, KIF13A, VTA1, AP1M2, AP3M2, AP3M1, RAB7A, CLN3,
PIK3R4, NPC2, VPS4B, MON1B, ARL8A, HOOK2, TGFBRAP1, VPS35, AP4M1, RUFY4, GRN, AP3S2, NPC1, DTX3L, SORL1, MVB12A, VCP, MFSD1, RAB7B, SLC30A2, VPS54, VPS52, NEDD4, LAPTM5, GNPTAB,
RHOB, ZFYVE16, CCDC91, VPS37B, HOOK3, PTPN23, HSPA1A, VPS33A, AP3S1, VAMP7, GCC2, VPS16, MON1A, DENND3, SNX16, OSBPL1A

Identifier: GO:0007034
Parent terms: is a intracellular transport
Child terms with annotated genes: protein targeting to vacuole (24); Golgi to vacuole transport (19); lysosomal transport (76); late endosome to vacuole transport (13)
